# WAY-625277

Organism: Homo sapiens
Source: Probes & Drugs

Targets (5):
- RORC (RAR related orphan receptor C): biochemical pActivity 4.45
- CYP2C19 (cytochrome P450 family 2 subfamily C member 19): biochemical pActivity 4.85
- CYP1A2 (cytochrome P450 family 1 subfamily A member 2): biochemical pActivity 4.55
- CYP3A4 (cytochrome P450 family 3 subfamily A member 4): biochemical pActivity 4.9
- CYP2C9 (cytochrome P450 family 2 subfamily C member 9): biochemical pActivity 4.75
